# metanephric capsule development

Organism: Homo sapiens
Source: Gene Ontology annotations
Aspect: biological process
Evidence codes: IEA electronic annotation; ISS sequence or structural similarity

The process whose specific outcome is the progression of the metanephric capsule over time, from its formation to the mature structure. The metanephric capsule is the tough fibrous layer surrounding the metanephros, covered in a thick layer of perinephric adipose tissue. It provides some protection from trauma and damage.

Genes annotated directly (1):
- FOXD1 (forkhead box D1): involved in, ISS; IEA

Identifier: GO:0072213
Parent terms: is a renal capsule development; part of metanephros development
Child terms with annotated genes: metanephric capsule morphogenesis (1)
